GO term: L-cysteine transmembrane transporter activity
Species: Caenorhabditis elegans
Database: Gene Ontology annotations
Description: Enables the transfer of L-cysteine from one side of a membrane to the other.
Identifier: GO:0033229
Parent terms: is a sulfur amino acid transmembrane transporter activity; is a neutral L-amino acid transmembrane transporter activity; is a L-amino acid transmembrane transporter activity
Aspect: molecular function
Evidence codes: IBA biological aspect of ancestor

Genes annotated directly (1):
- mfsd-12 (Major facilitator superfamily domain-containing protein 12): enables, IBA
